Organism: Gallus gallus
Source: Gene Ontology annotations
Aspect: biological process
Evidence codes: IDA direct assay; IEA electronic annotation

Genes annotated directly (5):
- BLM (Bloom syndrome RecQ like helicase): involved in, IEA
- HMGB1 (high mobility group box 1): involved in, IDA PMID:11080451; IEA
- HMGB2 (high mobility group box 2): involved in, IDA PMID:11080451; IEA
- HMGB3 (high mobility group box 3): involved in, IDA PMID:11080451
- WRN (Werner syndrome RecQ like helicase): involved in, IEA

GO term: DNA geometric change
The process in which a transformation is induced in the geometry of a DNA double helix, resulting in a change in twist, writhe, or both, but with no change in linking number. Includes the unwinding of double-stranded DNA by helicases.
Identifier: GO:0032392
Parent terms: is a DNA conformation change
